congenital myasthenic syndrome 4C
Caenorhabditis elegans, Alliance of Genome Resources disease annotations

A congenital myasthenic syndrome characterized by autosomal recessive inheritance of postsynaptic neuromuscular junction defects, early-onset muscle weakness, and low amplitude of the miniature endplate potential and current that has material basis in homozygous or compound heterozygous mutation in the CHRNE gene on chromosome 17p13.

Identifier: DOID:0110679
Synonyms: CMS1D; CMS4C; CMS Id; congenital myasthenic syndrome 4C, associated with acetylcholine receptor deficiency; congenital myasthenic syndrome associated with acetylcholine receptor deficiency; congenital myasthenic syndrome type Id
Parent terms: is a autosomal recessive disease; is a congenital myasthenic syndrome 4
Evidence codes: IEA electronic annotation

Associated genes (1):
- acr-3 (Acetylcholine receptor subunit beta-type acr-3): implicated via orthology, IEA based on CHRNE (Hsa), Chrne (Mmu)
